Organism: Homo sapiens
Source: DisGeNET, all sources
Class: Disease or Syndrome

Score 0.1 to 0.3 (2):
KRT18, KRT8

Score below 0.1, mostly text-mined (13):
- LIPA (lipase A, lysosomal acid type)
- SERPINA1 (serpin family A member 1)
- ACTB (actin beta)
- APOB (apolipoprotein B)
- CTLA4 (cytotoxic T-lymphocyte associated protein 4)
- MTOR (mechanistic target of rapamycin kinase)
- GSTP1 (glutathione S-transferase pi 1)
- HFE (homeostatic iron regulator)
- MEFV (MEFV innate immunity regulator, pyrin)
- TFF3 (trefoil factor 3)
- HPGDS (hematopoietic prostaglandin D synthase)
- SLCO6A1 (solute carrier organic anion transporter family member 6A1)
- GSTK1 (glutathione S-transferase kappa 1)

Disease: Cirrhosis, Cryptogenic
UMLS: C0267809
